Organism: Candida albicans SC5314
Source: Gene Ontology annotations
Aspect: biological process
Evidence codes: IMP mutant phenotype

Genes annotated directly (1):
- JEN2 (Jen2p): acts upstream of or within, IMP PMID:19968788

Further genes annotated to more specific terms (10):
YHM2 CAALFM_C603390WA AGC1 SFC1 CAALFM_C404250WA CAALFM_C604110WA CAALFM_C305380WA CAALFM_CR05480WA CAALFM_C207580WA CAALFM_C307850WA

GO term: dicarboxylic acid transport
The directed movement of dicarboxylic acids into, out of or within a cell, or between cells, by means of some agent such as a transporter or pore.
Identifier: GO:0006835
Parent terms: is a carboxylic acid transport
Child terms with annotated genes: C4-dicarboxylate transport (5); alpha-ketoglutarate transport (1); folic acid transport (1); oxalate transport (2); L-glutamate import (3); glutamate transmembrane import into vacuole (1)
